NFE2 (nuclear factor, erythroid 2)
Homo sapiens, ChEA3 tissue library, breast

Content: genes co-expressed with the factor in samples of this tissue

Co-expressed genes (300):
ACRBP, GATA1, RGS18, P2RY12, MPIG6B, CMTM5, ALOX12, P2RX1, GFI1B, CLEC1B, LY6G6F, GRAP2, MPP1, CXCR2P1, TREML1, RP11-1180F24.1, DAPP1, TUBB1, PTCRA, EFHC2, BIN2, ENKUR, TMEM140, BEND2, SMIM5,
TM6SF1, AL078584.1, GP1BA, PF4, PIP4P2, SH3BGRL2, PPBPP2, LIMS1, SELP, RP3-370M22.8, KIF28P, NT5C3A, TNFSF4, SLFN14, MAP3K7CL, TAL1, RAB37, CAVIN2, PTGS1, AC007906.1, CFAP161, XK, PTP4A2P2, SNCA, F13A1,
RGS10, MEIS1, HEMGN, FRMD3, RUFY1, PPBP, GP6, HBQ1, NAT8B, MLH3, GNG11, GLYATL1P1, SNAP23, GUCY1B1, MARCHF2, RP11-578F21.9, PIP4K2A, TRIM40, LGALSL, MPL, DDX11L10, ACCSL, LYPLAL1, CCDC175, ANKRD55,
LY6G6D, SPX, RRM2P3, NT5M, ZNF271P, RP11-142C4.5, WHAMMP2, OR2B6, CCT6A2P, DDX11L9, SUCNR1, XXBAC-BPG32J3.20, TRPC2, ANKDD1B, NRGN, TLK1, SCFD2, AC006116.27, GP9, DAMA-236L13.19, ARMC3, MORC1, FAM81B, MTRNR2L7, LSMEM1,
RGS6, BANK1, OST4, ASS1P1, NPPA, ITGB3, SAXO6, CABP5, OR2B2, CMTM2, GNG8, H2AC6, AC093616.4, DNM3, GLYATL1P2, MCEMP1, GNAZ, SMOX, TRIM58, ZMYND12, GGTA1P, PXT1, HACD4, TBXAS1, KIF2A,
CNST, PKHD1L1, SCGB1C1, DDX11L2, ELOVL7, CARD16, MED12L, SLC9A9, ICAM2, CTD-3214H19.16, PLEKHA8P1, CCT6A3P, PF4V1, TSPAN33, PPP1R2P1, CPNE5, PDE6H, MFAP3L, NCOA4, AGBL5, RAB33A, CGRRF1, NCBP2L, TBPL1, MFSD2B,
VN1R110P, TLR5, MMRN1, RP11-142C4.4, EGF, PSTPIP2, AQP10, ZNF438, MAX, SCGB1C2, FERMT3, ERLN, PRUNE1, GSTA6P, BBOF1, NIPSNAP3B, FKBP1B, E2F6P4, RSU1, CLEC12A, SKAP2, LIMS3, H3C10, PAIP2, GP5,
RP11-550F7.1, GCSAML, RP11-798K23.5, LOC100421166, SPANXN4, PRR29, MNDA, TRBV5-4, STON2, H1-6, CCL5, PGRMC1, CRBN, PADI4, GMPR, SNRPN, RAB4A, LIPC, TRBV28, HGD, LEPROT, ARL15, ARHGAP18, FAM30B, VSIG2,
PLEK, DMTN, NEXN, RP11-578C11.2, NPL, MYCT1, HEXIM2, AKAP19, C11orf21, THEM5, TSPAN2, STMP1, ATL1, PRIMPOL, TRBV7-5, FAXDC2, MFSD1, FO538757.2, MAPRE2, RSPH14, TRAPPC3L, B2M, TTC33, RP11-632K20.2, LPAR5,
TP53TG3D, CETP, BMP6, MFNG, VEPH1, PGBD4P1, SH2D1B, PIP5K1B, NT5C3AP1, XPNPEP1, RP5-1055C14.6, LY6G6E, ZGLP1, SMPD4P1, SWI5, ARHGAP6, GPR55, GAS2, DCLRE1A, PDZK1IP1, CTD-3092A11.1, RARRES2P4, CD244, TZMP1, TMEM185A,
TRIM10, P2RY1, FTH1P11, CTD-3092A11.3, RPL23AP49, RIOK3, SNN, FCER1G, EFCAB13, MMD, PARVB, DOK2, RD3L, SSX2IP, RPL37AP1, DYNLT5, PCGF5, MTFR1L, BTK, GPSM3, TXNL4B, GET1, CETN4P, CD226, PLA2G12A,
SUSD1, CKLF-CMTM1, RNF212B, PCYT1B, CDH20, YPEL5, ZNF185, ADGRE1, FYB1, DRC7, IL7, KLRF1, H3P16, MYZAP, DAB2, LAMP5, ABCC4, ARL6IP5, PTPN18, PVALB, RHOBTB1, FAM30C, AF146191.1, PRKCB, PRKAR2B
